Charcot-Marie-Tooth Disease, Type 2A
Homo sapiens, Rat Genome Database disease ontology annotations

Identifier: DOID:9008563
Synonyms: Charcot-Marie-Tooth disease, axonal, type 2A; Charcot-Marie-Tooth disease, neuronal, type 2A; hereditary motor and sensory neuropathy 2 A; HMSN IIA
Parent terms: is a Charcot-Marie-Tooth disease type 2
Child terms with annotated genes: Charcot-Marie-Tooth disease type 2A1 (2); Charcot-Marie-Tooth Disease Type 2A2 (2)
Evidence codes: IAGP association of genotype and phenotype

Genes annotated directly (1):
- MFN2 (mitofusin 2): IAGP PMID:15064763; IAGP from ClinVar PMID:16043786

Further genes annotated to more specific terms (3):
DGAT2 DHTKD1 KIF1B
